Organism: Homo sapiens
Source: Probes & Drugs

Targets (5):
- AKT2 (AKT serine/threonine kinase 2): biochemical pActivity 7.89
- ROCK1 (Rho associated coiled-coil containing protein kinase 1): cellular pActivity 6.1
- AKT1 (AKT serine/threonine kinase 1): biochemical pActivity 8.1; cellular pActivity 6.0
- RPS6KA1 (ribosomal protein S6 kinase A1): biochemical pActivity 5.7
- RPS6KA5 (ribosomal protein S6 kinase A5): biochemical pActivity 5.0

Compound: PD134375
